# ethanolamine-phosphate cytidylyltransferase activity

Organism: Sus scrofa
Source: Gene Ontology annotations
Aspect: molecular function
Evidence codes: IEA electronic annotation

Catalysis of the reaction: CTP + ethanolamine phosphate = diphosphate + CDP-ethanolamine.

Genes annotated directly (1):
- PCYT2 (phosphate cytidylyltransferase 2, ethanolamine): enables, IEA

Identifier: GO:0004306
Synonyms: CTP:ethanolamine-phosphate cytidylyltransferase activity; phosphoethanolamine cytidylyltransferase activity
Parent terms: is a cytidylyltransferase activity
